Organism: Drosophila melanogaster
Source: FlyBase gene groups

Members (13):
- CG10280 (uncharacterized protein)
- CG11865 (uncharacterized protein)
- CG15253 (uncharacterized protein)
- CG15254 (uncharacterized protein)
- CG15255 (uncharacterized protein)
- CG5715 (uncharacterized protein)
- CG6696 (uncharacterized protein)
- CG6763 (uncharacterized protein)
- CG6974 (uncharacterized protein)
- CG7631 (uncharacterized protein)
- Semp1 (Seminal metalloprotease-1)
- tld (tolloid)
- tok (tolkin)

Gene group: Astacins (AST)
Identifier: FBgg0001447
Parent terms: subgroup of Peptidase family m12 (M12); subgroup of Metzincins (MET)
